Organism: Homo sapiens
Source: TFLink, small- and large-scale evidence (part 4 of 4)

Targets, continued:
SLC22A5, SLC22A9, SLC23A1, SLC23A2, SLC24A1, SLC24A3, SLC25A1, SLC25A10, SLC25A11, SLC25A12, SLC25A13, SLC25A14, SLC25A15, SLC25A16, SLC25A17, SLC25A19, SLC25A20, SLC25A21, SLC25A22, SLC25A23, SLC25A24, SLC25A25, SLC25A26, SLC25A27, SLC25A28,
SLC25A29, SLC25A3, SLC25A30, SLC25A32, SLC25A33, SLC25A35, SLC25A36, SLC25A37, SLC25A38, SLC25A39, SLC25A4, SLC25A40, SLC25A42, SLC25A44, SLC25A45, SLC25A46, SLC25A47, SLC25A5, SLC25A51, SLC25A53, SLC25A6, SLC26A11, SLC26A2, SLC26A5, SLC26A6,
SLC26A7, SLC26A8, SLC27A1, SLC27A2, SLC27A3, SLC27A5, SLC27A6, SLC29A1, SLC29A2, SLC29A3, SLC29A4, SLC2A1, SLC2A10, SLC2A11, SLC2A13, SLC2A3, SLC2A4, SLC2A4RG, SLC2A8, SLC2A9, SLC30A1, SLC30A3, SLC30A5, SLC30A6, SLC30A7,
SLC30A9, SLC31A1, SLC31A2, SLC33A1, SLC33A2, SLC34A1, SLC34A2, SLC34A3, SLC35A1, SLC35A2, SLC35A3, SLC35A4, SLC35A5, SLC35B1, SLC35B3, SLC35B4, SLC35C1, SLC35D1, SLC35D2, SLC35D3, SLC35D4, SLC35E1, SLC35E2A, SLC35E2B, SLC35E3,
SLC35E4, SLC35F2, SLC35F4, SLC35F5, SLC35F6, SLC35G1, SLC35G2, SLC35H1, SLC36A1, SLC36A3, SLC36A4, SLC37A1, SLC37A2, SLC37A3, SLC38A1, SLC38A10, SLC38A11, SLC38A12, SLC38A2, SLC38A3, SLC38A4, SLC38A6, SLC38A7, SLC38A9, SLC39A1,
SLC39A11, SLC39A13, SLC39A14, SLC39A2, SLC39A3, SLC39A4, SLC39A5, SLC39A6, SLC39A7, SLC39A8, SLC39A9, SLC3A2, SLC40A1, SLC41A1, SLC41A2, SLC41A3, SLC43A1, SLC43A2, SLC43A3, SLC44A1, SLC44A2, SLC44A3, SLC44A4, SLC45A4, SLC46A1,
SLC46A3, SLC47A1, SLC48A1, SLC49A3, SLC49A4, SLC4A11, SLC4A1AP, SLC4A2, SLC4A4, SLC4A5, SLC4A7, SLC4A8, SLC4A9, SLC50A1, SLC51A, SLC51B, SLC52A2, SLC52A3, SLC5A2, SLC5A6, SLC5A9, SLC60A1, SLC60A2, SLC61A1, SLC66A1LP,
SLC66A2, SLC66A3, SLC67A1, SLC67A1-AS, SLC67A2, SLC68A1, SLC6A11, SLC6A12, SLC6A13, SLC6A14, SLC6A20, SLC6A6, SLC6A8, SLC6A9, SLC71A1, SLC71A2, SLC71A3P, SLC75A1, SLC7A11, SLC7A2, SLC7A5, SLC7A6, SLC7A6OS, SLC7A7, SLC7A8,
SLC7A9, SLC8A2, SLC8A3, SLC8B1, SLC9A1, SLC9A5, SLC9A6, SLC9A7, SLC9A8, SLC9A9, SLC9B1, SLC9B2, SLC9C1, SLC9D1, SLCO2B1, SLCO3A1, SLCO4A1, SLCO4C1, SLCO5A1, SLF1, SLF2, SLFN11, SLFN12, SLFN12L, SLFN13,
SLFN5, SLIRP, SLIRP-OT1, SLIT2, SLITRK5, SLK, SLMAP, SLPI, SLTM, SLU7, SLX4, SLX4IP, SLX9, SMAD1, SMAD2, SMAD3, SMAD4, SMAD5, SMAD6, SMAD7, SMAGP, SMAP1, SMAP2, SMARCA2, SMARCA4,
SMARCA5, SMARCAD1, SMARCAL1, SMARCC1, SMARCC2, SMARCD1, SMARCD2, SMARCD3, SMARCE1, SMC1A, SMC1B, SMC2, SMC3, SMC4, SMC5, SMC6, SMCHD1, SMCO4, SMCR8, SMG1, SMG5, SMG6, SMG7, SMG8, SMG9,
SMIM1, SMIM10, SMIM10L1, SMIM10L2A, SMIM10L2B, SMIM12, SMIM13, SMIM14, SMIM15, SMIM19, SMIM20, SMIM22, SMIM26, SMIM29, SMIM30, SMIM31, SMIM35, SMIM36, SMIM7, SMIM8, SMNDC1, SMO, SMOX, SMPD1, SMPD2,
SMPD3, SMPD4, SMPDL3B, SMS, SMTN, SMU1, SMUG1, SMURF1, SMURF2, SMYD1, SMYD2, SMYD3, SMYD4, SMYD5, SNAI1, SNAI2, SNAP23, SNAP29, SNAP47, SNAPC1, SNAPC2, SNAPC3, SNAPC4, SNAPC5, SNAPIN,
SNCA, SNCB, SNCG, SND1, SNF8, SNIP1, SNN, SNORC, SNRK, SNRNP200, SNRNP25, SNRNP27, SNRNP35, SNRNP40, SNRNP48, SNRNP70, SNRPA, SNRPA1, SNRPB, SNRPB2, SNRPC, SNRPD1, SNRPD2, SNRPD3, SNRPE,
SNRPF, SNRPG, SNRPN, SNTB1, SNTB2, SNTG1, SNTG2, SNU13, SNUPN, SNURF, SNW1, SNX1, SNX10, SNX11, SNX12, SNX13, SNX14, SNX15, SNX16, SNX17, SNX18, SNX19, SNX21, SNX22, SNX24,
SNX25, SNX27, SNX29, SNX3, SNX30, SNX33, SNX4, SNX5, SNX6, SNX7, SNX8, SNX9, SOAT1, SOAT2, SOBP, SOCS1, SOCS2, SOCS3, SOCS4, SOCS5, SOCS6, SOCS7, SOD1, SOD2, SON,
SORBS1, SORBS2, SORBS3, SORD, SORL1, SORT1, SOS1, SOS2, SOST, SOWAHA, SOWAHB, SOWAHC, SOX12, SOX13, SOX18, SOX2, SOX21, SOX30, SOX4, SOX5, SOX6, SOX7, SOX9, SP1, SP100,
SP110, SP140, SP140L, SP2, SP3, SP4, SP6, SP7, SPA17, SPAAR, SPACA1, SPACA5, SPACA6, SPACA9, SPAG1, SPAG16, SPAG17, SPAG4, SPAG5, SPAG7, SPAG8, SPAG9, SPART, SPAST, SPATA1,
SPATA12, SPATA13, SPATA17, SPATA2, SPATA20, SPATA24, SPATA2L, SPATA33, SPATA4, SPATA6, SPATA6L, SPATA7, SPATA9, SPATC1L, SPATS2, SPATS2L, SPC24, SPC25, SPCS1, SPCS2, SPDEF, SPDL1, SPDYA, SPDYC, SPECC1,
SPECC1L, SPEF1, SPEF2, SPEN, SPESP1, SPG11, SPG21, SPG7, SPHK1, SPHK2, SPICE1, SPIDR, SPIN1, SPIN2B, SPIN3, SPIN4, SPINDOC, SPINK1, SPINK13, SPINK5, SPINT1, SPINT2, SPINT3, SPIRE1, SPIRE2,
SPMIP4, SPMIP6, SPNS1, SPNS3, SPOCD1, SPOCK1, SPOCK2, SPOCK3, SPON2, SPOP, SPOPL, SPOUT1, SPP1, SPPL2A, SPPL2B, SPPL3, SPR, SPRED1, SPRED2, SPRED3, SPRING, SPRR1A, SPRR1B, SPRR2A, SPRR2D,
SPRR3, SPRTN, SPRY1, SPRY2, SPRY3, SPRY4, SPRYD3, SPRYD4, SPRYD7, SPSB1, SPSB2, SPSB3, SPTAN1, SPTB, SPTBN1, SPTBN4, SPTBN5, SPTLC1, SPTLC2, SPTSSB, SPTY2D1, SPX, SQLE, SQOR, SQSTM1,
SRA1, SRARP, SRBD1, SRC, SRCAP, SRCIN1, SRD5A1, SRD5A3, SREBF1, SREBF2, SREK1, SREK1IP1, SRF, SRFBP1, SRGAP1, SRGAP2, SRGAP3, SRGN, SRI, SRM, SRP14, SRP19, SRP54, SRP68, SRP72,
SRP9, SRPK1, SRPK2, SRPK3, SRPRA, SRPRB, SRPX2, SRR, SRRD, SRRM1, SRRM2, SRRM3, SRRM5, SRRT, SRSF1, SRSF10, SRSF11, SRSF2, SRSF3, SRSF4, SRSF5, SRSF6, SRSF7, SRSF8, SRSF9,
SRXN1, SS18, SS18L1, SS18L2, SSB, SSBP1, SSBP2, SSBP3, SSBP4, SSC4D, SSH1, SSH2, SSH3, SSNA1, SSPN, SSR1, SSR2, SSR3, SSR4, SSRP1, SSTR1, SSTR5, SSU72, SSUH2, ST13,
ST14, ST20, ST3GAL1, ST3GAL2, ST3GAL4, ST3GAL5, ST3GAL6, ST6GAL1, ST6GALNAC1, ST6GALNAC2, ST6GALNAC4, ST6GALNAC6, ST7, ST7L, ST8SIA1, ST8SIA4, ST8SIA5, STAB1, STAC, STAG1, STAG2, STAG3, STAM, STAM2, STAMBP,
STAMBPL1, STAP2, STAR, STARD10, STARD13, STARD3, STARD3NL, STARD4, STARD5, STARD6, STARD7, STARD9, STAT1, STAT2, STAT3, STAT4, STAT5A, STAT5B, STAT6, STATH, STAU1, STAU2, STBD1, STC2, STEAP1,
STEAP1B, STEAP2, STEAP3, STEAP4, STEEP1, STIL, STIM1, STIM2, STIMATE, STIMATE-MUSTN1, STING1, STIP1, STK10, STK11IP, STK16, STK17A, STK17B, STK24, STK25, STK26, STK3, STK32A, STK32B, STK32C, STK35,
STK36, STK38, STK38L, STK4, STK40, STKLD1, STMN1, STMN3, STMP1, STN1, STOM, STOML1, STOML2, STON2, STOX1, STPG1, STPG2, STPG4, STRA6, STRADA, STRADB, STRAP, STRIP1, STRIP2, STRN,
STRN3, STRN4, STT3A, STT3B, STUB1, STUM, STX10, STX11, STX12, STX16, STX16-NPEPL1, STX18, STX19, STX1A, STX1B, STX2, STX3, STX4, STX5, STX6, STX7, STX8, STXBP1, STXBP2, STXBP3,
STXBP4, STXBP5, STXBP5L, STXBP6, STYK1, STYX, STYXL1, SUB1, SUCLA2, SUCLG1, SUCLG2, SUCNR1, SUCO, SUDS3, SUFU, SUGCT, SUGP1, SUGT1, SULF2, SULT1A2, SULT1B1, SULT1C2, SULT1E1, SULT2A1, SULT6B1,
SUMF1, SUMF2, SUMO1, SUMO2, SUMO3, SUN1, SUN2, SUN3, SUOX, SUPT16H, SUPT20H, SUPT3H, SUPT4H1, SUPT5H, SUPT6H, SUPT7L, SUPV3L1, SURF1, SURF2, SURF4, SURF6, SUSD1, SUSD6, SUV39H1, SUV39H2,
SV2A, SV2B, SV2C, SVIL, SVIP, SVOP, SVOPL, SWAP70, SWI5, SWT1, SYAP1, SYBU, SYCE1L, SYCE3, SYCP2, SYDE1, SYF2, SYK, SYMPK, SYN1, SYNCRIP, SYNDIG1L, SYNE1, SYNE2, SYNE4,
SYNGAP1, SYNGR2, SYNGR4, SYNJ1, SYNJ2, SYNJ2BP, SYNJ2BP-COX16, SYNM, SYNPO2, SYNPR, SYNRG, SYP, SYPL1, SYS1, SYS1-DBNDD2, SYSRN, SYT1, SYT11, SYT12, SYT13, SYT14, SYT17, SYT2, SYT4, SYT5,
SYT7, SYT8, SYTL1, SYTL3, SYTL4, SYTL5, SYVN1, SZRD1, SZT2, TAB1, TAB2, TAB3, TACC1, TACC2, TACC3, TACO1, TACSTD2, TADA1, TADA2B, TADA3, TAF1, TAF10, TAF11, TAF12, TAF13,
TAF15, TAF1A, TAF1B, TAF1C, TAF1D, TAF2, TAF3, TAF4, TAF5, TAF5L, TAF6L, TAF7, TAF8, TAF9, TAF9B, TAFA2, TAFA4, TAFA5, TAFAZZIN, TAGAP, TAGLN2, TALDO1, TAMALIN, TAMM41, TANC1,
TANC2, TANGO2, TANGO6, TANK, TAOK1, TAOK2, TAOK3, TAP1, TAP2, TAPBP, TAPBPL, TAPT1, TARBP1, TARBP2, TARDBP, TARS1, TARS2, TARS3, TAS1R1, TAS2R14, TASOR, TASOR2, TASP1, TATDN1, TATDN2,
TATDN3, TAX1BP1, TAX1BP3, TBC1D1, TBC1D10A, TBC1D10B, TBC1D10C, TBC1D12, TBC1D13, TBC1D14, TBC1D15, TBC1D16, TBC1D17, TBC1D19, TBC1D2, TBC1D20, TBC1D22A, TBC1D22B, TBC1D23, TBC1D24, TBC1D25, TBC1D2B, TBC1D31, TBC1D32, TBC1D4,
TBC1D5, TBC1D7, TBC1D8, TBC1D8B, TBC1D9, TBC1D9B, TBCA, TBCB, TBCC, TBCCD1, TBCD, TBCE, TBCEL, TBCK, TBK1, TBKBP1, TBL1X, TBL1XR1, TBL2, TBL3, TBP, TBPL1, TBX1, TBX10, TBX15,
TBX18, TBX3, TBX6, TBXAS1, TC2N, TCAF1, TCAF2C, TCAIM, TCAP, TCEA1, TCEA2, TCEAL1, TCEAL4, TCEAL8, TCEAL9, TCEANC, TCEANC2, TCERG1, TCF12, TCF19, TCF25, TCF4, TCF7, TCF7L2, TCFL5,
TCHP, TCIM, TCIRG1, TCN1, TCN2, TCOF1, TCP1, TCP11L1, TCP11L2, TCTA, TCTN1, TCTN2, TCTN3, TDG, TDP1, TDP2, TDRD10, TDRD3, TDRD7, TDRD9, TDRKH, TEAD1, TEAD2, TEAD3, TEAD4,
TEC, TECPR1, TECPR2, TECR, TEDC1, TEDC2, TEF, TEFM, TELO2, TEN1, TENM3, TENM4, TENT2, TENT4A, TENT4B, TENT5A, TENT5B, TENT5C, TENT5D, TEP1, TEPSIN, TERF1, TERF2, TERF2IP, TES,
TESC, TESK1, TESK2, TET1, TET2, TET3, TEX10, TEX12, TEX14, TEX19, TEX2, TEX22, TEX261, TEX264, TEX30, TEX36, TEX38, TEX55, TEX9, TF, TFAM, TFAP2A, TFAP2B, TFAP2C, TFAP4,
TFB1M, TFB2M, TFCP2, TFDP1, TFDP2, TFDP3, TFE3, TFEB, TFEC, TFF1, TFF2, TFF3, TFG, TFIP11, TFPI, TFPI2, TFPT, TFR2, TFRC, TGDS, TGFA, TGFB1, TGFB1I1, TGFB2, TGFBI,
TGFBR2, TGFBR3, TGFBR3L, TGIF1, TGIF2, TGIF2-RAB5IF, TGM2, TGM5, TGM6, TGM7, TGOLN2, TGS1, TH, THADA, THAP1, THAP10, THAP11, THAP12, THAP2, THAP4, THAP5, THAP6, THAP7, THAP8, THAP9,
THBD, THBS1, THBS2, THBS3, THBS4, THEM4, THEM5, THEM6, THG1L, THNSL1, THNSL2, THOC1, THOC2, THOC3, THOC5, THOC6, THOC7, THOP1, THPO, THRA, THRAP3, THRB, THSD1, THSD4, THSD7B,
THTPA, THUMPD1, THUMPD2, THUMPD3, THYN1, TIA1, TIAL1, TIAM1, TICAM1, TICAM2, TICRR, TIFA, TIGAR, TIGD1, TIGD2, TIGD3, TIGD4, TIGD5, TIGD6, TIGD7, TIGIT, TIMELESS, TIMM10, TIMM10B, TIMM13,
TIMM17A, TIMM17B, TIMM21, TIMM22, TIMM23, TIMM23B, TIMM29, TIMM44, TIMM50, TIMM8A, TIMM8B, TIMM9, TIMMDC1, TIMP1, TIMP2, TIMP3, TINAG, TINAGL1, TINF2, TIPARP, TIPE1, TIPE2, TIPIN, TIPRL, TJAP1,
TJP1, TJP2, TJP3, TK1, TK2, TKFC, TKT, TKTL1, TLCD1, TLCD2, TLCD3B, TLCD4, TLCD4-RWDD3, TLCD5, TLDC2, TLE1, TLE3, TLE4, TLE5, TLE6, TLK1, TLK2, TLL1, TLL2, TLN1,
TLN2, TLNRD1, TLR1, TLR2, TLR3, TLR4, TLR5, TLR6, TM2D1, TM2D2, TM2D3, TM4SF1, TM4SF18, TM4SF19, TM4SF4, TM4SF5, TM6SF1, TM7SF2, TM7SF3, TM9SF1, TM9SF2, TM9SF3, TM9SF4, TMA16, TMA7,
TMBIM1, TMBIM4, TMBIM6, TMC1, TMC4, TMC5, TMC6, TMC7, TMC8, TMCC1, TMCC2, TMCC3, TMCO1, TMCO4, TMCO5A, TMCO6, TMED1, TMED10, TMED2, TMED3, TMED5, TMED6, TMED7, TMED8, TMED9,
TMEFF1, TMEFF2, TMEM101, TMEM102, TMEM105, TMEM106A, TMEM106B, TMEM106C, TMEM108, TMEM109, TMEM115, TMEM116, TMEM120A, TMEM120B, TMEM121, TMEM123, TMEM125, TMEM126A, TMEM126B, TMEM127, TMEM128, TMEM129, TMEM131, TMEM131L, TMEM132A,
TMEM134, TMEM135, TMEM138, TMEM139, TMEM140, TMEM141, TMEM143, TMEM144, TMEM147, TMEM14A, TMEM14B, TMEM14C, TMEM150A, TMEM150B, TMEM154, TMEM156, TMEM160, TMEM161A, TMEM161B, TMEM164, TMEM165, TMEM167A, TMEM167B, TMEM168, TMEM169,
TMEM170A, TMEM170B, TMEM171, TMEM175, TMEM177, TMEM179, TMEM179B, TMEM18, TMEM181, TMEM182, TMEM183A, TMEM184A, TMEM184B, TMEM184C, TMEM185A, TMEM185B, TMEM186, TMEM187, TMEM191C, TMEM192, TMEM198, TMEM200A, TMEM201, TMEM203, TMEM205,
TMEM208, TMEM209, TMEM212, TMEM213, TMEM214, TMEM216, TMEM217, TMEM218, TMEM219, TMEM220, TMEM221, TMEM222, TMEM223, TMEM229B, TMEM230, TMEM232, TMEM233, TMEM234, TMEM237, TMEM238, TMEM239, TMEM242, TMEM243, TMEM245, TMEM247,
TMEM248, TMEM250, TMEM253, TMEM254, TMEM255A, TMEM258, TMEM259, TMEM26, TMEM260, TMEM263, TMEM265, TMEM267, TMEM268, TMEM271, TMEM33, TMEM35B, TMEM37, TMEM38A, TMEM38B, TMEM39A, TMEM39B, TMEM40, TMEM41A, TMEM41B, TMEM43,
TMEM44, TMEM45A, TMEM45B, TMEM50A, TMEM50B, TMEM51, TMEM52, TMEM53, TMEM59, TMEM59L, TMEM60, TMEM62, TMEM63A, TMEM63B, TMEM63C, TMEM64, TMEM65, TMEM67, TMEM68, TMEM69, TMEM70, TMEM71, TMEM78, TMEM79, TMEM80,
TMEM82, TMEM86B, TMEM87A, TMEM87B, TMEM8B, TMEM9, TMEM91, TMEM92, TMEM94, TMEM97, TMEM98, TMEM9B, TMF1, TMIE, TMIGD3, TMLHE, TMOD2, TMOD3, TMPO, TMPRSS11A, TMPRSS11D, TMPRSS11E, TMPRSS13, TMPRSS2, TMPRSS3,
TMPRSS4, TMPRSS6, TMPRSS7, TMPRSS9, TMSB10, TMSB15A, TMSB15B, TMSB4X, TMT1A, TMT1B, TMTC2, TMTC3, TMTC4, TMUB1, TMUB2, TMX1, TMX2, TMX3, TMX4, TNC, TNFAIP1, TNFAIP2, TNFAIP3, TNFAIP8, TNFRSF10A,
TNFRSF10B, TNFRSF10C, TNFRSF10D, TNFRSF11A, TNFRSF11B, TNFRSF14, TNFRSF1A, TNFRSF21, TNFRSF6B, TNFRSF8, TNFSF10, TNFSF12, TNFSF13, TNFSF15, TNFSF18, TNFSF4, TNFSF9, TNIK, TNIP1, TNIP2, TNIP3, TNK1, TNK2, TNKS, TNKS2,
TNNC1, TNNC2, TNNI3, TNNI3K, TNNT1, TNNT2, TNPO1, TNPO2, TNPO3, TNRC18, TNRC6A, TNRC6B, TNRC6C, TNS1, TNS2, TNS3, TNS4, TOB1, TOB2, TOE1, TOGARAM1, TOGARAM2, TOLLIP, TOM1, TOM1L1,
TOM1L2, TOMM20, TOMM20L, TOMM22, TOMM34, TOMM40, TOMM40L, TOMM5, TOMM6, TOMM7, TOMM70, TONSL, TOP1, TOP1MT, TOP2A, TOP2B, TOP3A, TOP3B, TOP6BL, TOPBP1, TOPORS, TOR1A, TOR1AIP1, TOR1AIP2, TOR1B,
TOR2A, TOR3A, TOR4A, TOX2, TOX3, TOX4, TP53, TP53BP1, TP53BP2, TP53I13, TP53I3, TP53INP1, TP53INP2, TP53RK, TP53TG5, TP63, TPBG, TPCN1, TPCN2, TPD52, TPD52L1, TPD52L2, TPGS1, TPGS2, TPH2,
TPI1, TPK1, TPM1, TPM2, TPM3, TPM4, TPMT, TPP1, TPP2, TPPP, TPPP2, TPR, TPRA1, TPRG1, TPRG1L, TPRKB, TPRN, TPST1, TPST2, TPT1, TPX2, TRA2A, TRA2B, TRABD, TRABD2A,
TRAC, TRADD, TRAF1, TRAF2, TRAF3IP2, TRAF4, TRAF6, TRAF7, TRAFD1, TRAIP, TRAJ10, TRAJ19, TRAJ20, TRAJ21, TRAJ31, TRAJ59, TRAJ6, TRAJ61, TRAJ7, TRAK1, TRAK2, TRAM1, TRAM1L1, TRAM2, TRANK1,
TRAP1, TRAPPC1, TRAPPC10, TRAPPC11, TRAPPC12, TRAPPC13, TRAPPC14, TRAPPC2, TRAPPC2B, TRAPPC2L, TRAPPC3, TRAPPC4, TRAPPC5, TRAPPC6A, TRAPPC6B, TRAPPC8, TRAPPC9, TRAV1-2, TRAV13-2, TRAV18, TRAV26-1, TRAV34, TRAV41, TRAV6, TRAV8-2,
TRAV8-3, TRAV8-4, TRAV8-6, TRAV9-2, TRBV12-5, TRBV13, TRBV14, TRBV30, TRDJ1, TRDMT1, TRDV3, TRERF1, TREX1, TREX2, TRGJP2, TRGV2, TRGV8, TRGV9, TRIAP1, TRIB1, TRIB2, TRIB3, TRIM11, TRIM14, TRIM15,
TRIM16L, TRIM17, TRIM2, TRIM21, TRIM22, TRIM23, TRIM24, TRIM25, TRIM26, TRIM27, TRIM28, TRIM29, TRIM3, TRIM31, TRIM33, TRIM34, TRIM35, TRIM36, TRIM37, TRIM38, TRIM39, TRIM4, TRIM40, TRIM41, TRIM44,
TRIM46, TRIM47, TRIM5, TRIM50, TRIM52, TRIM56, TRIM59, TRIM6, TRIM6-TRIM34, TRIM61, TRIM62, TRIM65, TRIM66, TRIM67, TRIM68, TRIM69, TRIM7, TRIM74, TRIM8, TRIM9, TRIO, TRIOBP, TRIP10, TRIP11, TRIP12,
TRIP13, TRIP4, TRIP6, TRIQK, TRIR, TRIT1, TRMO, TRMT1, TRMT10A, TRMT10B, TRMT10C, TRMT11, TRMT112, TRMT13, TRMT1L, TRMT2A, TRMT2B, TRMT44, TRMT5, TRMT6, TRMT61A, TRMT61B, TRMU, TRNAU1AP, TRNP1,
TRNT1, TRO, TROAP, TRPA1, TRPC1, TRPC4AP, TRPC7, TRPM4, TRPM8, TRPS1, TRPT1, TRPV2, TRPV3, TRUB1, TRUB2, TSACC, TSC1, TSC2, TSC22D1, TSC22D2, TSC22D3, TSC22D4, TSEN15, TSEN34, TSEN54,
TSFM, TSG101, TSGA10, TSGA10IP, TSGA13, TSHR, TSHZ1, TSHZ3, TSKU, TSLIG1, TSLIG2, TSLIG3A, TSLIG3B, TSLIG3C, TSN, TSNARE1, TSNAX, TSNAX-DISC1, TSNAXIP1, TSPAN1, TSPAN10, TSPAN13, TSPAN14, TSPAN15, TSPAN16,
TSPAN17, TSPAN18, TSPAN19, TSPAN3, TSPAN31, TSPAN4, TSPAN5, TSPAN6, TSPAN8, TSPAN9, TSPO2, TSPOAP1, TSPYL4, TSR2, TSR3, TSSC4, TSSK3, TSSK6, TST, TSTD1, TSTD2, TSTD3P, TTBK1, TTBK2, TTC1,
TTC12, TTC13, TTC14, TTC16, TTC17, TTC21A, TTC21B, TTC22, TTC23, TTC23L, TTC24, TTC27, TTC28, TTC29, TTC3, TTC31, TTC32, TTC33, TTC38, TTC39A, TTC39B, TTC39C, TTC4, TTC5, TTC6,
TTC7A, TTC7B, TTC8, TTC9, TTC9B, TTC9C, TTF1, TTF2, TTI1, TTI2, TTK, TTL, TTLL1, TTLL10, TTLL11, TTLL12, TTLL13, TTLL3, TTLL4, TTLL5, TTLL9, TTPA, TTPAL, TTR, TTYH1,
TTYH2, TTYH3, TUBA1A, TUBA1B, TUBA1C, TUBA4A, TUBA4B, TUBAL3, TUBB2A, TUBB2B, TUBB3, TUBB4B, TUBB6, TUBB8, TUBD1, TUBE1, TUBG1, TUBGCP2, TUBGCP3, TUBGCP4, TUBGCP5, TUBGCP6, TUFM, TUFT1, TULP1,
TULP2, TULP3, TULP4, TUSC2, TUSC3, TUT1, TUT4, TUT7, TVP23A, TVP23B, TVP23C, TWF1, TWNK, TWSG1, TXK, TXLNA, TXLNG, TXN, TXN2, TXNDC11, TXNDC12, TXNDC15, TXNDC17, TXNDC5, TXNDC9,
TXNIP, TXNL1, TXNL4A, TXNL4B, TXNRD1, TXNRD2, TXNRD3, TYK2, TYMP, TYMS, TYRO3, TYRP1, TYSND1, TYW1, TYW1B, TYW2, TYW3, TYW5, TZMP1, U2AF1L4, U2AF2, U2SURP, UACA, UAP1, UBA1,
UBA2, UBA3, UBA5, UBA52, UBA6, UBA7, UBAC1, UBAC2, UBALD1, UBALD2, UBAP1, UBAP1L, UBAP2, UBAP2L, UBASH3B, UBB, UBC, UBE2A, UBE2B, UBE2C, UBE2D1, UBE2D2, UBE2D3, UBE2E1, UBE2E3,
UBE2F, UBE2F-SCLY, UBE2G2, UBE2H, UBE2I, UBE2J2, UBE2K, UBE2L3, UBE2L5, UBE2L6, UBE2M, UBE2N, UBE2O, UBE2Q1, UBE2Q2, UBE2R2, UBE2S, UBE2T, UBE2V1, UBE2V2, UBE2W, UBE2Z, UBE3A, UBE3B, UBE3D,
UBE4A, UBE4B, UBFD1, UBIAD1, UBL3, UBL5, UBL7, UBLCP1, UBN1, UBN2, UBOX5, UBP1, UBQLN1, UBQLN2, UBQLN4, UBR1, UBR2, UBR3, UBR4, UBR5, UBR7, UBTD1, UBTD2, UBTF, UBXN1,
UBXN11, UBXN2A, UBXN2B, UBXN4, UBXN6, UBXN7, UBXN8, UCHL3, UCHL5, UCK2, UCKL1, UCN2, UCP2, UEVLD, UFC1, UFD1, UFL1, UFM1, UFSP1, UGCG, UGDH, UGGT1, UGGT2, UGP2, UGT1A6,
UGT2A3, UGT2B10, UGT2B15, UGT2B17, UGT2B4, UGT2B7, UHMK1, UHRF2, UIMC1, ULBP1, ULBP2, ULK1, ULK3, ULK4, UMAD1, UMODL1, UMPS, UNC119, UNC13A, UNC13B, UNC13C, UNC13D, UNC45A, UNC50, UNC5A,
UNC5C, UNC5CL, UNC5D, UNC79, UNC80, UNC93B1, UNG, UNK, UNKL, UPF1, UPF2, UPF3A, UPF3B, UPK1B, UPK2, UPK3B, UPK3BL1, UPP1, UPP2, UPRT, UQCC1, UQCC3, UQCC4, UQCC5, UQCC6,
UQCR10, UQCR11, UQCRC1, UQCRC2, UQCRH, UQCRQ, URB1, URB2, URGCP, URI1, URM1, UROD, UROS, USB1, USE1, USF1, USF2, USF3, USH1G, USHBP1, USO1, USP1, USP10, USP11, USP12,
USP13, USP14, USP15, USP16, USP18, USP19, USP2, USP20, USP22, USP24, USP25, USP27X, USP28, USP3, USP30, USP31, USP32, USP33, USP34, USP35, USP36, USP37, USP38, USP39, USP4,
USP40, USP42, USP43, USP44, USP46, USP47, USP48, USP49, USP51, USP53, USP54, USP6NL, USP7, USP8, USP9X, USP9Y, USPL1, UST, UTP11, UTP14A, UTP15, UTP18, UTP20, UTP23, UTP25,
UTP3, UTP4, UTP6, UTRN, UTS2B, UVRAG, UVSSA, UXS1, UXT, VAC14, VAMP1, VAMP2, VAMP3, VAMP4, VAMP5, VAMP7, VAMP8, VANGL2, VAPA, VAPB, VARS1, VARS2, VASH2, VASN, VASP,
VAT1, VAV1, VAV2, VAX2, VBP1, VCAM1, VCAN, VCF1, VCF2, VCP, VCPIP1, VCPKMT, VDAC1, VDAC2, VDAC3, VDR, VEGFA, VEGFB, VEPH1, VEZF1, VEZT, VGF, VGLL3, VGLL4, VHL,
VIL1, VILL, VIM, VIP, VIPAS39, VIPR1, VIRMA, VKORC1, VLDLR, VMA12, VMA21, VMA22, VMAC, VMO1, VMP1, VNN2, VNN3P, VOPP1, VPS11, VPS13A, VPS13B, VPS13C, VPS13D, VPS16, VPS18,
VPS25, VPS26A, VPS26B, VPS26C, VPS28, VPS29, VPS33A, VPS33B, VPS35, VPS35L, VPS36, VPS37A, VPS37B, VPS37C, VPS37D, VPS39, VPS41, VPS45, VPS4A, VPS4B, VPS50, VPS51, VPS52, VPS53, VPS54,
VPS72, VPS8, VPS9D1, VRK1, VRK3, VRTN, VSIG1, VSIG10, VSIG10L, VSIG2, VSIR, VSNL1, VSTM2L, VTA1, VTCN1, VTI1A, VTI1B, VTN, VWA1, VWA3A, VWA3B, VWA5A, VWA5B2, VWA7, VWA8,
VWC2L, VWCE, VWDE, WAC, WAPL, WARS1, WARS2, WAS, WASF1, WASF2, WASHC2A, WASHC2C, WASHC3, WASHC4, WASHC5, WASL, WBP1, WBP11, WBP1L, WBP2, WBP4, WDCP, WDFY1, WDFY2, WDFY3,
WDHD1, WDPCP, WDR1, WDR11, WDR12, WDR13, WDR17, WDR18, WDR19, WDR20, WDR24, WDR25, WDR26, WDR27, WDR3, WDR31, WDR33, WDR35, WDR36, WDR37, WDR38, WDR4, WDR41, WDR43, WDR44,
WDR45, WDR45B, WDR46, WDR47, WDR48, WDR49, WDR5, WDR53, WDR54, WDR55, WDR59, WDR5B, WDR6, WDR62, WDR64, WDR7, WDR70, WDR73, WDR74, WDR75, WDR76, WDR77, WDR81, WDR82, WDR83,
WDR83OS, WDR87, WDR89, WDR90, WDR93, WDSUB1, WDTC1, WEE1, WFDC10A, WFDC2, WFDC3, WFS1, WHAMM, WHR1, WHRN, WIPF1, WIPF2, WIPI1, WIPI2, WIZ, WLS, WNK1, WNK4, WNT10A, WNT10B,
WNT11, WNT2, WNT2B, WNT3, WNT4, WNT7A, WNT9B, WRAP53, WRAP73, WRN, WRNIP1, WSB2, WTAP, WWC1, WWC2, WWOX, WWP1, WWP2, WWTR1, XAB2, XAF1, XBP1, XDH, XIAP, XIRP2,
XK, XKR6, XKR8, XKR9, XPC, XPNPEP1, XPNPEP2, XPNPEP3, XPO1, XPO4, XPO5, XPO6, XPO7, XPOT, XPR1, XRCC1, XRCC2, XRCC3, XRCC4, XRCC5, XRCC6, XRN1, XRN2, XRRA1, XTBD1,
XXYLT1, XYLB, XYLT1, YAE1, YAF2, YAP1, YARS1, YARS2, YBEY, YBX1, YBX2, YBX3, YDJC, YEATS2, YEATS4, YIF1A, YIPF1, YIPF2, YIPF3, YIPF4, YIPF5, YIPF6, YIPF7, YJU2, YJU2B,
YKT6, YLPM1, YME1L1, YOD1, YPEL1, YPEL2, YPEL3, YPEL5, YRDC, YTHDC1, YTHDC2, YTHDF1, YTHDF2, YTHDF3, YWHAB, YWHAE, YWHAG, YWHAH, YWHAQ, YWHAZ, YY1, YY1AP1, ZAN, ZAP70, ZAR1L,
ZBBX, ZBED1, ZBED11, ZBED3, ZBED4, ZBED5, ZBED6, ZBED8, ZBED8L, ZBP1, ZBTB1, ZBTB10, ZBTB12, ZBTB14, ZBTB17, ZBTB18, ZBTB2, ZBTB20, ZBTB22, ZBTB24, ZBTB25, ZBTB26, ZBTB3, ZBTB33, ZBTB34,
ZBTB35, ZBTB37, ZBTB38, ZBTB4, ZBTB40, ZBTB41, ZBTB42, ZBTB43, ZBTB44, ZBTB45, ZBTB47, ZBTB49, ZBTB5, ZBTB6, ZBTB7A, ZBTB7B, ZC2HC1A, ZC2HC1C, ZC3H10, ZC3H11A, ZC3H11D, ZC3H12A, ZC3H12C, ZC3H12D, ZC3H13,
ZC3H14, ZC3H15, ZC3H18, ZC3H3, ZC3H4, ZC3H6, ZC3H7A, ZC3H7B, ZC3H8, ZC3HAV1, ZC3HAV1L, ZC3HC1, ZC4H2, ZCCHC10, ZCCHC17, ZCCHC2, ZCCHC24, ZCCHC4, ZCCHC7, ZCCHC8, ZCCHC9, ZCRB1, ZCWPW1, ZCWPW2, ZDBF2,
ZDHHC1, ZDHHC12, ZDHHC13, ZDHHC14, ZDHHC16, ZDHHC17, ZDHHC18, ZDHHC2, ZDHHC20, ZDHHC21, ZDHHC23, ZDHHC24, ZDHHC4, ZDHHC5, ZDHHC6, ZDHHC7, ZDHHC9, ZEB1, ZER1, ZFAND1, ZFAND2A, ZFAND2B, ZFAND3, ZFAND4, ZFAND5,
ZFAND6, ZFAT, ZFC3H1, ZFHX2, ZFHX3, ZFHX4, ZFP14, ZFP3, ZFP30, ZFP36, ZFP36L1, ZFP36L2, ZFP37, ZFP62, ZFP64, ZFP69, ZFP69B, ZFP90, ZFP91, ZFP91-CNTF, ZFPL1, ZFPM1, ZFPM2, ZFR, ZFR2,
ZFTRAF1, ZFX, ZFYVE1, ZFYVE16, ZFYVE19, ZFYVE26, ZFYVE27, ZFYVE28, ZFYVE9, ZG16B, ZGPAT, ZGRF1, ZHX1, ZHX1-C8orf76, ZHX2, ZHX3, ZIC1, ZIM2, ZKSCAN1, ZKSCAN2, ZKSCAN3, ZKSCAN4, ZKSCAN5, ZKSCAN7, ZKSCAN8,
ZMAT1, ZMAT2, ZMAT3, ZMAT5, ZMIZ1, ZMPSTE24, ZMYM1, ZMYM2, ZMYM3, ZMYM4, ZMYM5, ZMYM6, ZMYND11, ZMYND12, ZMYND15, ZMYND8, ZNF100, ZNF101, ZNF106, ZNF107, ZNF112, ZNF114, ZNF117, ZNF12, ZNF121,
ZNF133, ZNF134, ZNF136, ZNF138, ZNF14, ZNF140, ZNF141, ZNF142, ZNF143, ZNF146, ZNF148, ZNF155, ZNF16, ZNF160, ZNF165, ZNF169, ZNF17, ZNF174, ZNF175, ZNF177, ZNF18, ZNF180, ZNF181, ZNF182, ZNF184,
ZNF189, ZNF19, ZNF195, ZNF197, ZNF2, ZNF20, ZNF200, ZNF202, ZNF205, ZNF207, ZNF211, ZNF212, ZNF213, ZNF214, ZNF215, ZNF217, ZNF219, ZNF221, ZNF222, ZNF223, ZNF224, ZNF225, ZNF226, ZNF227, ZNF229,
ZNF23, ZNF230, ZNF232, ZNF233, ZNF234, ZNF235, ZNF236, ZNF239, ZNF24, ZNF248, ZNF25, ZNF250, ZNF251, ZNF254, ZNF256, ZNF257, ZNF26, ZNF260, ZNF263, ZNF264, ZNF266, ZNF267, ZNF268, ZNF273, ZNF274,
ZNF276, ZNF277, ZNF28, ZNF280A, ZNF280B, ZNF280C, ZNF280D, ZNF281, ZNF282, ZNF283, ZNF284, ZNF285, ZNF286A, ZNF292, ZNF296, ZNF3, ZNF30, ZNF300, ZNF302, ZNF304, ZNF311, ZNF316, ZNF317, ZNF318, ZNF319,
ZNF32, ZNF320, ZNF321P, ZNF322, ZNF324, ZNF324B, ZNF326, ZNF329, ZNF331, ZNF333, ZNF334, ZNF335, ZNF337, ZNF33A, ZNF33B, ZNF34, ZNF343, ZNF345, ZNF347, ZNF35, ZNF350, ZNF354A, ZNF354B, ZNF354C, ZNF358,
ZNF362, ZNF365, ZNF366, ZNF367, ZNF37A, ZNF383, ZNF384, ZNF385A, ZNF385C, ZNF391, ZNF394, ZNF395, ZNF396, ZNF397, ZNF398, ZNF404, ZNF407, ZNF408, ZNF41, ZNF410, ZNF415, ZNF416, ZNF417, ZNF419, ZNF420,
ZNF425, ZNF426, ZNF428, ZNF429, ZNF43, ZNF430, ZNF431, ZNF432, ZNF433, ZNF436, ZNF438, ZNF439, ZNF44, ZNF440, ZNF441, ZNF442, ZNF443, ZNF444, ZNF446, ZNF449, ZNF45, ZNF451, ZNF460, ZNF461, ZNF462,
ZNF468, ZNF473, ZNF474, ZNF48, ZNF480, ZNF484, ZNF485, ZNF486, ZNF487, ZNF490, ZNF491, ZNF493, ZNF496, ZNF497, ZNF500, ZNF501, ZNF502, ZNF503, ZNF506, ZNF507, ZNF510, ZNF511, ZNF511-PRAP1, ZNF512, ZNF512B,
ZNF513, ZNF514, ZNF516, ZNF517, ZNF518A, ZNF519, ZNF524, ZNF525, ZNF526, ZNF527, ZNF528, ZNF529, ZNF530, ZNF532, ZNF536, ZNF540, ZNF541, ZNF543, ZNF546, ZNF547, ZNF548, ZNF549, ZNF550, ZNF551, ZNF552,
ZNF554, ZNF555, ZNF556, ZNF557, ZNF558, ZNF559, ZNF561, ZNF562, ZNF563, ZNF564, ZNF565, ZNF566, ZNF567, ZNF568, ZNF569, ZNF57, ZNF570, ZNF571, ZNF572, ZNF573, ZNF574, ZNF575, ZNF576, ZNF579, ZNF580,
ZNF581, ZNF582, ZNF583, ZNF584, ZNF585A, ZNF585B, ZNF586, ZNF587, ZNF587B, ZNF589, ZNF592, ZNF593, ZNF594, ZNF596, ZNF597, ZNF598, ZNF599, ZNF600, ZNF605, ZNF606, ZNF607, ZNF608, ZNF609, ZNF610, ZNF611,
ZNF613, ZNF614, ZNF615, ZNF616, ZNF619, ZNF620, ZNF621, ZNF622, ZNF623, ZNF624, ZNF625, ZNF625-ZNF20, ZNF626, ZNF627, ZNF628, ZNF629, ZNF630, ZNF638, ZNF639, ZNF644, ZNF646, ZNF649, ZNF652, ZNF654, ZNF655,
ZNF658, ZNF66, ZNF664, ZNF665, ZNF668, ZNF669, ZNF670, ZNF670-ZNF695, ZNF672, ZNF674, ZNF675, ZNF678, ZNF680, ZNF681, ZNF684, ZNF687, ZNF688, ZNF689, ZNF69, ZNF691, ZNF692, ZNF695, ZNF696, ZNF697, ZNF699,
ZNF7, ZNF70, ZNF700, ZNF701, ZNF703, ZNF705A, ZNF706, ZNF707, ZNF708, ZNF709, ZNF710, ZNF711, ZNF713, ZNF714, ZNF717, ZNF718, ZNF721, ZNF724, ZNF726, ZNF736, ZNF737, ZNF738, ZNF74, ZNF740, ZNF746,
ZNF747, ZNF749, ZNF75A, ZNF75D, ZNF76, ZNF761, ZNF765, ZNF766, ZNF768, ZNF77, ZNF770, ZNF771, ZNF772, ZNF773, ZNF774, ZNF775, ZNF776, ZNF777, ZNF778, ZNF780A, ZNF780B, ZNF781, ZNF782, ZNF783, ZNF785,
ZNF786, ZNF787, ZNF788P, ZNF789, ZNF79, ZNF790, ZNF791, ZNF792, ZNF793, ZNF799, ZNF8, ZNF800, ZNF804A, ZNF805, ZNF808, ZNF81, ZNF813, ZNF814, ZNF816, ZNF821, ZNF823, ZNF827, ZNF829, ZNF83, ZNF830,
ZNF836, ZNF837, ZNF839, ZNF84, ZNF841, ZNF844, ZNF845, ZNF846, ZNF85, ZNF850, ZNF860, ZNF862, ZNF865, ZNF875, ZNF878, ZNF879, ZNF880, ZNF888, ZNF891, ZNF91, ZNF92, ZNFX1, ZNG1A, ZNG1C, ZNG1E,
ZNG1F, ZNHIT1, ZNHIT2, ZNHIT3, ZNHIT6, ZNRD2, ZNRF1, ZNRF2, ZNRF3, ZPR1, ZRANB2, ZRANB3, ZRSR2, ZSCAN12, ZSCAN16, ZSCAN18, ZSCAN2, ZSCAN20, ZSCAN21, ZSCAN22, ZSCAN23, ZSCAN25, ZSCAN26, ZSCAN29, ZSCAN30,
ZSCAN31, ZSCAN32, ZSCAN5A, ZSCAN9, ZSWIM1, ZSWIM3, ZSWIM4, ZSWIM6, ZSWIM8, ZSWIM9, ZUP1, ZW10, ZWILCH, ZWINT, ZXDC, ZYG11A, ZYG11B, ZYX, ZZEF1, ZZZ3

Transcription factor: ELF3 (E74 like ETS transcription factor 3)
